Organism: Rattus norvegicus
Source: Rat Genome Database disease ontology annotations
Evidence codes: ISO sequence orthology; ISS sequence or structural similarity

Genes annotated directly (30):
- Scn4a (sodium voltage-gated channel alpha subunit 4): ISO from ClinVar PMID:25741868
- Scn4b (sodium voltage-gated channel beta subunit 4): ISO from ClinVar PMID:20226894
- Tspyl1 (TSPY-like 1): ISO PMID:15273283
- Slc6a4 (solute carrier family 6 member 4): ISO from CTD PMID:12599191; ISS from MouseDO
- Scn5a (sodium voltage-gated channel alpha subunit 5): ISO from CTD; ISO from ClinVar PMID:10532948; ISO from ClinVar PMID:32600061 | susceptibility, ISO from OMIM
- Scn8a (sodium voltage-gated channel alpha subunit 8): ISO from ClinVar PMID:25741868
- Pdha1 (pyruvate dehydrogenase E1 subunit alpha 1): ISO from ClinVar PMID:10679936
- Kcne1 (potassium voltage-gated channel subfamily E regulatory subunit 1): ISO from ClinVar PMID:25741868
- Alg13 (ALG13, UDP-N-acetylglucosaminyltransferase subunit): ISO from ClinVar PMID:25741868
- Scn1b (sodium voltage-gated channel beta subunit 1): ISO from CTD PMID:22155597
- Kcnq1 (potassium voltage-gated channel subfamily Q member 1): ISO from ClinVar PMID:15913580; ISO from ClinVar PMID:17222736
- Akap10 (A-kinase anchoring protein 10): ISO from ClinVar PMID:25741868
- Kcnj2 (potassium inwardly-rectifying channel, subfamily J, member 2): ISO from ClinVar PMID:25741868
- Mybpc3 (myosin binding protein C3): ISO from ClinVar PMID:24033266
- Depdc5 (DEP domain containing 5, GATOR1 subcomplex subunit): ISO from ClinVar PMID:16199547
- Dyrk1a (dual specificity tyrosine phosphorylation regulated kinase 1A): ISO from ClinVar PMID:25741868
- Cacna1a (calcium voltage-gated channel subunit alpha1 A): ISO from ClinVar PMID:25741868
- Chrna7 (cholinergic receptor nicotinic alpha 7 subunit): ISO from CTD PMID:22000980
- Vegfa (vascular endothelial growth factor A): ISO PMID:12563064
- Tcf4 (transcription factor 4): ISO from ClinVar PMID:25741868
- Chrnb2 (cholinergic receptor nicotinic beta 2 subunit): ISO from CTD PMID:22000980
- Vhl (von Hippel-Lindau tumor suppressor): ISS from MouseDO
- Kcnh2 (potassium voltage-gated channel subfamily H member 2): ISO from ClinVar PMID:15913580
- Snta1 (syntrophin, alpha 1): susceptibility, ISO PMID:20009079
- Scn1a (sodium voltage-gated channel alpha subunit 1): ISO from ClinVar PMID:25741868
- Tnni3 (troponin I3, cardiac type): ISO from ClinVar PMID:12531876
- Calm2 (calmodulin 2): ISO from ClinVar
- Gabrb3 (gamma-aminobutyric acid type A receptor subunit beta 3): ISO from ClinVar PMID:25741868
- mt-Nd1 (NADH dehydrogenase 1, mitochondrial): ISO from ClinVar PMID:12160969
- Flnc (filamin C): ISO from ClinVar PMID:17576681

Disease: sudden infant death syndrome
A syndrome that is characterized by the sudden death of an infant that is not predicted by medical history and remains unexplained after a thorough forensic autopsy and detailed death scene investigation.
Identifier: DOID:9007
Synonyms: cot death; cot deaths; crib death; SID; SIDS; sudden death of nonspecific cause in infancy
Parent terms: is a syndrome; is a Infant Death; is a Sudden Death
Child terms with annotated genes: Sudden Infant Death with Dysgenesis of the Testes Syndrome (1)
